Stem cell, Duodenum
Homo sapiens, CellMarker 2.0

Cell Ontology: CL:0000034
Papers: Fully synthetic matrices for in vitro culture of primary human intestinal enteroids and endometrial organoids. Biomaterials 2020 (PMID 32502894)
Tissue: Duodenum
Condition: normal

Marker genes (2):
- ASCL2 (achaete-scute family bHLH transcription factor 2): experiment (PMID 32502894)
- SMOC2 (SPARC related modular calcium binding 2): experiment (PMID 32502894)
